Relations of Homo sapiens OTUD7A in MSigDB transcription factor motif sets, through Pathway Commons

OTUD7A has its expression controlled by REPIN1.